septate junction assembly (GO:0019991)
Drosophila melanogaster, FlyEnrichr library GO Biological Process 2018

Set type: genes annotated to a Gene Ontology biological process

Genes (34):
- Atpalpha (Na pump alpha subunit)
- bou (boudin)
- cold (coiled)
- Cont (Contactin)
- cora (coracle)
- crim (crimpled)
- crok (crooked)
- dlg1 (discs large 1)
- Galphai (G protein alpha subunit i)
- Galphao (G protein alpha subunit o)
- GckIII (Germinal centre kinase III)
- Gli (Gliotactin)
- kune (kune-kune)
- l(2)gl (lethal (2) giant larvae)
- Lac (Lachesin)
- loco (locomotion defects)
- Mcr (Macroglobulin complement-related)
- mesh (mesh)
- moody (moody)
- Nrg (Neuroglian)
- nrv2 (nervana 2)
- Nrx-IV (Neurexin IV)
- Pak (p21-activated kinase)
- pasi1 (pasiflora 1)
- pasi2 (pasiflora 2)
- pck (pickel)
- scrib (scribble)
- sinu (sinuous)
- Ssk (Snakeskin)
- Tsf2 (Transferrin 2)
- Tsp2A (Tetraspanin 2A)
- vari (varicose)
- wol (wollknaeuel)
- wun (wunen)
